Organism: Homo sapiens
Source: SMPDB, Enrichment Map gene sets

Genes (3):
- REN (renin)
- ACE (angiotensin I converting enzyme)
- AGT (angiotensinogen)

Pathway: Quinapril Action Pathway
Identifier: SMP0000153
